# sno(s)RNA-containing ribonucleoprotein complex

Organism: Candida dubliniensis CD36
Source: Gene Ontology annotations
Aspect: cellular component
Evidence codes: IEA electronic annotation

A ribonucleoprotein complex that contains an RNA molecule of the snoRNA family and associated proteins. Many are involved in a step of processing of rRNA molecules: cleavage, 2'-O-methylation, or pseudouridylation, but other RNA types can be targets as well. The majority fall into one of two classes, box C/D type or box H/ACA type, which are conserved across eukaryotes and archaea. Other members include the telomerase RNA and the ribonuclease MRP RNA.

Genes annotated directly (2):
- MPP10 (rRNA-processing protein): part of, IEA
- CD36_29400 (RNA-binding snoRNP assembly protein): part of, IEA

Further genes annotated to more specific terms (1):
CD36_11670

Identifier: GO:0005732
Parent terms: is a ribonucleoprotein complex
Child terms with annotated genes: ribonuclease MRP complex (1)
